# egg-laying behavior

Organism: Drosophila melanogaster
Source: Gene Ontology annotations
Aspect: biological process
Evidence codes: IEA electronic annotation; IMP mutant phenotype; NAS non-traceable author statement; TAS traceable author statement

A reproductive behavior that results in the deposition of eggs (either fertilized or not) upon a surface or into a medium such as water.

Genes annotated directly (9):
- ash1 (absent, small, or homeotic discs 1): involved in, IMP PMID:7982557; IEA
- dsf (dissatisfaction): involved in, NAS PMID:11715043; TAS PMID:12000098; IMP PMID:9023356
- Dup99B (Ductus ejaculatorius peptide 99B): involved in, IMP PMID:11846801
- loj (logjam): involved in, IMP PMID:12750330
- Mst57Da (Male-specific RNA 57Da): involved in, NAS PMID:7711745
- Mst57Db (Male-specific RNA 57Db): involved in, NAS PMID:7711745
- Mst57Dc (Male-specific transcript 57Dc): involved in, NAS PMID:7711745
- Rack1 (Receptor of activated protein kinase C 1): involved in, IMP PMID:17584887
- Tdc2 (Tyrosine decarboxylase 2): involved in, IMP PMID:15691831

Genes annotated directly: involved in, IEA (5):
- PpN58A (Protein phosphatase N at 58A)
- Pp1-Y2 (Protein phosphatase 1, Y-linked 2)
- Pp1-Y1 (Protein phosphatase 1, Y-linked 1)
- PpD6 (Protein phosphatase D6)
- PpD5 (Protein phosphatase D5)

Identifier: GO:0018991
Synonyms: oviposition
Parent terms: is a reproductive behavior
